Organism: Rattus norvegicus
Source: miEAA, miRWalk GO mature

microRNAs (9):
rno-miR-133a-3p, rno-miR-200a-3p, rno-miR-200b-3p, rno-miR-200c-3p, rno-miR-25-3p, rno-miR-29b-3p, rno-miR-429, rno-miR-499-5p, rno-miR-92b-3p

microRNA set: GO0071560 cellular response to transforming growth factor beta stimulus
